Organism: Mus musculus
Source: Mouse Genome Informatics, Mammalian Phenotype annotations of single-gene genotypes

Genes whose perturbation gives this phenotype (2):
- Slx4 (SLX4 structure-specific endonuclease subunit): Slx4<tm1a(EUCOMM)Wtsi>/Slx4<tm1a(EUCOMM)Wtsi> PMID:21240276
- Krt90 (keratin 90): Krt90<whnl>/Krt90<whnl>

Phenotype: increased caudal vertebrae number
increased number of the bony segments of the coccyx or tail
Identifier: MP:0010102
Synonyms: increased tail vertebrae number
Parent terms: is a abnormal caudal vertebrae morphology; is a increased vertebrae number
